# alzheimer disease specific cell type

Organism: Homo sapiens
Source: Harmonizome dataset TISSUES Text-mining Tissue Protein Expression Evidence Scores
Set type: tissue
Association: protein-tissue associations from automated text-mining of biomedical literature
Measurement: association by text-mining

Alzheimer is a disease marked by the loss of cognitive ability, generally over a period of 10 to 15 years, and associated with the development of abnormal tissues and protein deposits in the cerebral cortex. (BRENDA Tissue and Enzyme Source Ontology, BTO_0000590)

Genes (226):
APP, PSEN1, BACE1, PRNP, APOE, COL25A1, MAPT, IDE, NCSTN, APH1A, YWHAQ, PSEN2, ITM2B, BACE2, AP1G1, ADAM10, MME, ACHE, APLP1, IAPP, SYP, CYP46A1, PSENEN, APLP2, BCHE,
CTSB, RTN3, CSTB, CDK5, PHF1, APBB1, HECTD2, SLC30A3, PICALM, APCS, LDLR, SERPINB1, IL1B, APBA1, ABCA1, SDC2, NGFR, NIPSNAP2, CLU, GFAP, ADAM9, BDNF, DBN1, MAP2, CTSD,
GGA1, NGF, RNF146, NOTCH1, A2M, LRRTM3, TTR, SNCB, IGHV3-30, PTPN5, ADAM17, PTPA, TMEM176B, GNAI1, S100A9, PEA15, DPYSL2, IL6, PRND, MAP4, TARDBP, SMUG1, AGER, CHAT, FURIN,
APBB2, SNCA, QPCT, SMPD3, S100B, SORT1, APBA2, NDUFB11, SLC18A3, MELTF, TFEB, AIF1, CHRNA4, PTGS2, GSK3A, GSN, SHC1, MAP1B, HSD17B10, AMT, COX10, SIGLEC11, RTN2, APBA3, MATN4,
CALHM1, AGRN, RHOT1, RELN, GSK3B, PLB1, SORL1, CD44, FSIP1, CMPK1, C1S, LONP1, TNF, NPTX1, GLO1, TNFRSF21, DCX, NRDC, PREP, SLC30A1, PKP4, COTL1, MMP9, HM13, ATP7A,
HPCAL1, TRIM32, GNAI3, GDF2, PIK3R3, INS, GNE, NRG1, RER1, ENTPD5, CASP3, STMN2, KIF5C, GRN, UBQLN1, SNCG, GCOM1, GGA3, NEU4, PRKACA, ITPKB, GIP, DEPTOR, FLOT1, CR1,
PNMA2, MIR212, BLMH, FANCD2, CD47, THOP1, EFNA4, MATN2, OPA1, CLTB, PPARG, UBE2L3, NEU1, CERT1, P4HB, DAPK3, ADAM12, PCSK1N, ST8SIA1, PACSIN1, FKBP7, FKBP9, DERL1, VSNL1, FKBP6,
ATP7B, NRGN, SYNJ1, MARCO, CTNNA3, IL1A, ALB, FKBP3, CLPB, RTN1, TFRC, SLC30A5, RAD18, INSR, PDIA6, AKT1, FUT9, RXRG, OGT, MIR107, SCG3, NOC2L, SULF2, PIK3CG, C1QA,
TMEFF2, IREB2, CA4, CST3, CCL2, KIF1A, IRS4, CA13, TOMM40, YWHAH, OGA, GCNT4, DNAH14, DNAH12, RXRB, SCARB1, FKBP10, TREM2, MGAT4C, CHN2, LAMA2, SERPINE2, C3, GAS6, APEX1,
NEFM
